Positive Regulation of Sterol Biosynthetic Process (GO:0106120)
Homo sapiens, Enrichr library GO Biological Process 2026

Set type: genes annotated to a Gene Ontology biological process
Resource: http://www.geneontology.org/

Genes (13):
SREBF2, MAPK1, GNAI1, SREBF1, ABCG1, SCAP, KPNB1, PRKACA, FGF1, PAQR3, QKI, PRKAA1, MBTPS2
